neurofibromatosis
Homo sapiens, Harmonizome dataset GeneRIF Biological Term Annotations

Set type: biological term
Association: gene-biological term associations from literature-supported statements describing functions of genes
Measurement: association by literature curation

Genes (38):
- ADAP2 (ArfGAP with dual PH domains 2)
- APOB (apolipoprotein B)
- APOBEC1 (apolipoprotein B mRNA editing enzyme catalytic subunit 1)
- BRAF (B-Raf proto-oncogene, serine/threonine kinase)
- BRCA1 (BRCA1 DNA repair associated)
- CCN2 (cellular communication network factor 2)
- CD44 (CD44 molecule (IN blood group))
- CDKN2A (cyclin dependent kinase inhibitor 2A)
- CDKN2B (cyclin dependent kinase inhibitor 2B)
- CDKN2B-AS1 (CDKN2B and CDKN2A antisense cis and trans regulatory RNA 1)
- EGFR (epidermal growth factor receptor)
- ENO2 (enolase 2)
- ERBB2 (erb-b2 receptor tyrosine kinase 2)
- EZR (ezrin)
- FGF2 (fibroblast growth factor 2)
- GDNF (glial cell derived neurotrophic factor)
- KIF5B (kinesin family member 5B)
- KIT (KIT proto-oncogene, receptor tyrosine kinase)
- KITLG (KIT ligand)
- KRAS (KRas proto-oncogene, GTPase)
- LIMK2 (LIM domain kinase 2)
- LRPPRC (leucine rich pentatricopeptide repeat containing)
- MDK (midkine)
- MSH2 (mutS homolog 2)
- MUC16 (mucin 16, cell surface associated)
- NES (nestin)
- NF1 (neurofibromin 1)
- NF2 (NF2, moesin-ezrin-radixin like (MERLIN) tumor suppressor)
- NR0B1 (nuclear receptor subfamily 0 group B member 1)
- NRG1 (neuregulin 1)
- OMG (oligodendrocyte myelin glycoprotein)
- S100B (S100 calcium binding protein B)
- SOX9 (SRY-box transcription factor 9)
- SPRED1 (sprouty related EVH1 domain containing 1)
- SUZ12 (SUZ12 polycomb repressive complex 2 subunit)
- TGFB1 (transforming growth factor beta 1)
- TP53 (tumor protein p53)
- VEGFA (vascular endothelial growth factor A)
